geranylgeranyl diphosphate catabolic process
Mus musculus, Gene Ontology annotations

The chemical reactions and pathways resulting in the breakdown of geranylgeranyl diphosphate.

Identifier: GO:1902247
Synonyms: geranylgeranyl diphosphate breakdown; geranylgeranyl diphosphate catabolism; geranylgeranyl diphosphate degradation
Parent terms: is a phospholipid catabolic process; is a terpenoid catabolic process; is a geranylgeranyl diphosphate metabolic process
Aspect: biological process
Evidence codes: IEA electronic annotation; ISO sequence orthology; ISS sequence or structural similarity

Genes annotated directly (1):
- Plpp6 (phospholipid phosphatase 6): involved in, ISS; IEA; ISO
